Organism: Mus musculus
Source: TFLink, small- and large-scale evidence

Targets (1):
- Mapk1 (mitogen-activated protein kinase 1)

Transcription factor: Raf1 (Raf1 proto-oncogene, serine/threonine kinase)
